# ML099 Analog

Organism: Homo sapiens
Source: Probes & Drugs

Targets (4):
- ALDH1A1 (aldehyde dehydrogenase 1 family member A1): biochemical pActivity 4.42
- FBXO3 (F-box protein 3): biochemical pActivity 4.75
- FFP: biochemical pActivity 4.35
- GAA (alpha glucosidase): biochemical pActivity 4.3
